Organism: Mus musculus
Source: miEAA, miRWalk GO mature

microRNAs (12):
mmu-let-7b-5p, mmu-miR-149-5p, mmu-miR-15a-5p, mmu-miR-19b-3p, mmu-miR-24-3p, mmu-miR-26a-5p, mmu-miR-301b-3p, mmu-miR-30e-5p, mmu-miR-362-5p, mmu-miR-425-5p, mmu-miR-541-5p, mmu-miR-9-5p

microRNA set: GO0006937 regulation of muscle contraction
